DG(18:1n7/0:0/22:2n6)
Homo sapiens, Harmonizome dataset HMDB Metabolites of Enzymes

Link: http://www.hmdb.ca/metabolites/HMDB56188
Set type: metabolite
Association: protein-metabolite associations by manual literature curation
Measurement: association by literature curation

Genes (108):
AGK, AKAP13, ARAF, ARHGAP29, ARHGAP45, ARHGEF2, ARHGEF28, AWAT1, AWAT2, BRAF, CDC42BPA, CDC42BPB, CDC42BPG, CDIPT, CDS1, CDS2, CEL, CHPT1, CIT, DAGLA, DAGLB, DEF8, DGAT1, DGAT2, DGAT2L6,
DGKA, DGKB, DGKD, DGKE, DGKG, DGKH, DGKI, DGKK, DGKQ, GAL3ST1, GMIP, KSR1, KSR2, LIPC, LIPE, LIPF, LIPG, LPL, MOGAT1, MOGAT2, MOGAT3, MYO9B, PCYT1A, PGS1, PITPNM1,
PLCB1, PLCB2, PLCB3, PLCB4, PLCD1, PLCD3, PLCD4, PLCE1, PLCG1, PLCG2, PLCH1, PLCH2, PLCZ1, PLEKHM1, PLEKHM3, PLPP1, PLPP2, PLPP3, PNLIP, PNLIPRP1, PNLIPRP2, PNLIPRP3, PNPLA2, PNPLA3, PNPLA4,
PRKCA, PRKCB, PRKCD, PRKCE, PRKCG, PRKCH, PRKCI, PRKCQ, PRKCZ, PRKD1, PRKD2, PRKD3, RAF1, RAPGEF2, RASGRP1, RASGRP2, RASGRP4, RASSF1, ROCK1, ROCK2, SGMS1, SGMS2, SLC27A1, STAC3, TNS2,
TRPC3, TRPC6, TRPC7, UNC13A, UNC13B, UNC13C, VAV2, VAV3
